Organism: Homo sapiens
Source: Human Phenotype Ontology gene annotations

Genes with this phenotype in their diseases (139):
- ABCC8 (ATP binding cassette subfamily C member 8): Autosomal dominant hyperinsulinism due to SUR1 deficiency (ORPHA:276575, occasional)
- ABCC9 (ATP binding cassette subfamily C member 9): Hereditary atrial fibrillation (ORPHA:334, frequent); Brugada syndrome (ORPHA:130, frequent)
- ACTC1 (actin alpha cardiac muscle 1): hypertrophic cardiomyopathy 11 (OMIM:612098, 2/9); Atrial septal defect, ostium secundum type (ORPHA:99103, very rare)
- AKAP9 (A-kinase anchoring protein 9): Brugada syndrome (ORPHA:130, frequent); long QT syndrome 11 (OMIM:611820, 1/1)
- AKT1 (AKT serine/threonine kinase 1): Meningioma (ORPHA:2495, very rare)
- ALG10B (ALG10 alpha-1,2-glucosyltransferase B): long QT syndrome 2 (OMIM:613688, 3/4)
- ANK2 (ankyrin 2): cardiac arrhythmia, ankyrin-B-related (OMIM:600919, 4/25)
- ARHGEF15 (Rho guanine nucleotide exchange factor 15): brain small vessel disease 5 with osteoporosis (OMIM:621331, 1/1)
- ASXL1 (ASXL transcriptional regulator 1): Systemic mastocytosis with associated hematologic neoplasm (ORPHA:98849, occasional)
- BAP1 (BRCA1 associated deubiquitinase 1): Meningioma (ORPHA:2495, very rare)
- CACNA1C (calcium voltage-gated channel subunit alpha1 C): Brugada syndrome 3 (OMIM:611875); Brugada syndrome (ORPHA:130, frequent); long QT syndrome 8 (OMIM:618447, 4/15)
- CACNA1D (calcium voltage-gated channel subunit alpha1 D): sinoatrial node dysfunction and deafness (OMIM:614896, 2/6)
- CACNA2D1 (calcium voltage-gated channel auxiliary subunit alpha2delta 1): Congenital short QT syndrome (ORPHA:51083, occasional); Brugada syndrome (ORPHA:130, frequent)
- CACNB2 (calcium voltage-gated channel auxiliary subunit beta 2): Brugada syndrome 4 (OMIM:611876); Brugada syndrome (ORPHA:130, frequent)
- CALM1 (calmodulin 1): catecholaminergic polymorphic ventricular tachycardia 4 (OMIM:614916, 13/13)
- CALM2 (calmodulin 2): long QT syndrome 15 (OMIM:616249, 4/5)
- CASQ2 (calsequestrin 2): catecholaminergic polymorphic ventricular tachycardia 1 (OMIM:604772, 8/9); catecholaminergic polymorphic ventricular tachycardia 2 (OMIM:611938, 2/2)
- CAV3 (caveolin 3): long QT syndrome 9 (OMIM:611818, 3/6)
- CITED2 (Cbp/p300 interacting transactivator with ED-rich tail 2): Atrial septal defect, ostium secundum type (ORPHA:99103, very rare)
- CLCNKB (chloride voltage-gated channel Kb): Gitelman syndrome (ORPHA:358, very rare)
- CTSA (cathepsin A): brain small vessel disease 6 with leukoencephalopathy (OMIM:621394, 1/1)
- CTSH (cathepsin H): Narcolepsy type 1 (ORPHA:2073, occasional)
- DBH (dopamine beta-hydroxylase): Dopamine beta-hydroxylase deficiency (ORPHA:230, frequent)
- DLST (dihydrolipoamide S-succinyltransferase): Hereditary pheochromocytoma-paraganglioma (ORPHA:29072, frequent)
- DNMT3A (DNA methyltransferase 3 alpha): Sporadic pheochromocytoma/secreting paraganglioma (ORPHA:276621, frequent)
- DSC2 (desmocollin 2): arrhythmogenic right ventricular dysplasia 11 (OMIM:610476, 3/7)
- DSP (desmoplakin): cardiomyopathy, dilated, with wooly hair, keratoderma, and tooth agenesis (OMIM:615821, occasional)
- ELN (elastin): Supravalvular aortic stenosis (ORPHA:3193, frequent)
- EPAS1 (endothelial PAS domain protein 1): Sporadic pheochromocytoma/secreting paraganglioma (ORPHA:276621, frequent)
- FH (fumarate hydratase): Hereditary pheochromocytoma-paraganglioma (ORPHA:29072, frequent)
- FLNC (filamin C): Familial isolated restrictive cardiomyopathy (ORPHA:75249, very rare)
- GATA4 (GATA binding protein 4): Hereditary atrial fibrillation (ORPHA:334, frequent); Atrial septal defect, ostium secundum type (ORPHA:99103, very rare)
- GATA5 (GATA binding protein 5): Hereditary atrial fibrillation (ORPHA:334, frequent)
- GATA6 (GATA binding protein 6): Hereditary atrial fibrillation (ORPHA:334, frequent); Atrial septal defect, ostium secundum type (ORPHA:99103, very rare)
- GJA5 (gap junction protein alpha 5): Hereditary atrial fibrillation (ORPHA:334, frequent)
- GNB2 (G protein subunit beta 2): sick sinus syndrome 4 (OMIM:619464, 3/11)
- GPD1L (glycerol-3-phosphate dehydrogenase 1 like): Brugada syndrome (ORPHA:130, frequent); Brugada syndrome 2 (OMIM:611777)
- GYS1 (glycogen synthase 1): glycogen storage disease due to muscle and heart glycogen synthase deficiency (OMIM:611556, 1/1); Glycogen storage disease due to muscle and heart glycogen synthase deficiency (ORPHA:137625, frequent)
- HCN4 (hyperpolarization activated cyclic nucleotide gated potassium channel 4): sick sinus syndrome 2, autosomal dominant (OMIM:163800, 5/6); Brugada syndrome (ORPHA:130, frequent)
- HCRT (hypocretin neuropeptide precursor): Narcolepsy type 1 (ORPHA:2073, occasional)
- HIVEP2 (HIVEP zinc finger 2): intellectual developmental disorder, autosomal dominant 43 (OMIM:616977, 1/1)
- HLA-DQB1 (major histocompatibility complex, class II, DQ beta 1): Narcolepsy type 1 (ORPHA:2073, occasional)
- HLA-DRB1 (major histocompatibility complex, class II, DR beta 1): Narcolepsy type 1 (ORPHA:2073, occasional)
- HNF1A (HNF1 homeobox A): Hyperinsulinism due to HNF1A deficiency (ORPHA:324575, occasional)
- JAK2 (Janus kinase 2): Familial thrombocytosis (ORPHA:71493, occasional)
- JUP (junction plakoglobin): Naxos disease (OMIM:601214, 15/26); arrhythmogenic right ventricular dysplasia 12 (OMIM:611528)
- KCNA5 (potassium voltage-gated channel subfamily A member 5): Hereditary atrial fibrillation (ORPHA:334, frequent)
- KCND3 (potassium voltage-gated channel subfamily D member 3): Brugada syndrome (ORPHA:130, frequent)
- KCNE1 (potassium voltage-gated channel subfamily E regulatory subunit 1): long QT syndrome 5 (OMIM:613695); Hereditary atrial fibrillation (ORPHA:334, frequent); Jervell and Lange-Nielsen syndrome (ORPHA:90647, frequent); 1 more
- KCNE2 (potassium voltage-gated channel subfamily E regulatory subunit 2): long QT syndrome 6 (OMIM:613693); Hereditary atrial fibrillation (ORPHA:334, frequent)
- KCNE3 (potassium voltage-gated channel subfamily E regulatory subunit 3): Brugada syndrome (ORPHA:130, frequent)
- KCNE5 (potassium voltage-gated channel subfamily E regulatory subunit 5): Brugada syndrome (ORPHA:130, frequent)
- KCNH2 (potassium voltage-gated channel subfamily H member 2): short QT syndrome type 1 (OMIM:609620); Congenital short QT syndrome (ORPHA:51083, occasional); long QT syndrome 2 (OMIM:613688, 3/4)
- KCNJ11 (potassium inwardly rectifying channel subfamily J member 11): Autosomal dominant hyperinsulinism due to Kir6.2 deficiency (ORPHA:276580, occasional)
- KCNJ2 (potassium inwardly rectifying channel subfamily J member 2): Hereditary atrial fibrillation (ORPHA:334, frequent); Andersen-Tawil syndrome (OMIM:170390); Congenital short QT syndrome (ORPHA:51083, occasional); 1 more
- KCNJ3 (potassium inwardly rectifying channel subfamily J member 3): Hereditary atrial fibrillation (ORPHA:334, frequent)
- KCNJ5 (potassium inwardly rectifying channel subfamily J member 5): Hereditary atrial fibrillation (ORPHA:334, frequent); long QT syndrome 13 (OMIM:613485, 10/12); Andersen-Tawil syndrome (ORPHA:37553, very rare)
- KCNJ8 (potassium inwardly rectifying channel subfamily J member 8): Brugada syndrome (ORPHA:130, frequent)
- KCNQ1 (potassium voltage-gated channel subfamily Q member 1): short QT syndrome type 2 (OMIM:609621); long QT syndrome 1 (OMIM:192500, 6/9); atrial fibrillation, familial, 3 (OMIM:607554, 2/16); 4 more
- KIF1B (kinesin family member 1B): Hereditary pheochromocytoma-paraganglioma (ORPHA:29072, frequent)
- KIF20A (kinesin family member 20A): Familial isolated restrictive cardiomyopathy (ORPHA:75249, very rare)
- KIT (KIT proto-oncogene, receptor tyrosine kinase): Systemic mastocytosis with associated hematologic neoplasm (ORPHA:98849, occasional)
- LAMP2 (lysosome associated membrane protein 2): Danon disease (ORPHA:34587, very frequent); Danon disease (OMIM:300257, 1/2)
- LMNA (lamin A/C): Familial dilated cardiomyopathy with conduction defect due to LMNA mutation (ORPHA:300751, frequent); Emery-Dreifuss muscular dystrophy 2, autosomal dominant (OMIM:181350, 1/1)
- MAX (MYC associated transcriptional regulator X): Hereditary pheochromocytoma-paraganglioma (ORPHA:29072, frequent)
- MDH2 (malate dehydrogenase 2): Hereditary pheochromocytoma-paraganglioma (ORPHA:29072, frequent)
- MOG (myelin oligodendrocyte glycoprotein): Narcolepsy type 1 (ORPHA:2073, occasional)
- MPL (MPL proto-oncogene, thrombopoietin receptor): Familial thrombocytosis (ORPHA:71493, occasional)
- MYBPC3 (myosin binding protein C3): hypertrophic cardiomyopathy 4 (OMIM:115197, 1/12); left ventricular noncompaction 10 (OMIM:615396, 1/6)
- MYH6 (myosin heavy chain 6): Atrial septal defect, ostium secundum type (ORPHA:99103, very rare)
- MYL4 (myosin light chain 4): Hereditary atrial fibrillation (ORPHA:334, frequent)
- MYOZ2 (myozenin 2): hypertrophic cardiomyopathy 16 (OMIM:613838, 1/8)
- MYPN (myopalladin): Familial isolated restrictive cardiomyopathy (ORPHA:75249, very rare)
- NF1 (neurofibromin 1): Hereditary pheochromocytoma-paraganglioma (ORPHA:29072, frequent)
- NF2 (NF2, moesin-ezrin-radixin like (MERLIN) tumor suppressor): Meningioma (ORPHA:2495, very rare)
- NIT1 (nitrilase 1): brain small vessel disease 4 (OMIM:621313, 4/5)
- NKX2-5 (NK2 homeobox 5): Hereditary atrial fibrillation (ORPHA:334, frequent); Hereditary progressive cardiac conduction defect (ORPHA:871, frequent); Atrial septal defect, ostium secundum type (ORPHA:99103, very rare)
- NKX2-6 (NK2 homeobox 6): Hereditary atrial fibrillation (ORPHA:334, frequent)
- NOTCH2NLC (notch 2 N-terminal like C): neuronal intranuclear inclusion disease (OMIM:603472, 3/57)
- NOTCH3 (notch receptor 3): autosomal recessive cerebral arteriopathy with subcortical infarcts and leukoencephalopathy 1 (OMIM:621295, 1/1)
- NPPA (natriuretic peptide A): Hereditary atrial fibrillation (ORPHA:334, frequent); Isolated atrial standstill (ORPHA:1344, occasional)
- NTRK1 (neurotrophic receptor tyrosine kinase 1): Hereditary sensory and autonomic neuropathy type 4 (ORPHA:642, occasional)
- NUP155 (nucleoporin 155): Hereditary atrial fibrillation (ORPHA:334, frequent)
- P2RY11 (purinergic receptor P2Y11): Narcolepsy type 1 (ORPHA:2073, occasional)
- PDGFB (platelet derived growth factor subunit B): Meningioma (ORPHA:2495, very rare)
- PIK3CA (phosphatidylinositol-4,5-bisphosphate 3-kinase catalytic subunit alpha): Meningioma (ORPHA:2495, very rare)
- PITX2 (paired like homeodomain 2): Hereditary atrial fibrillation (ORPHA:334, frequent)
- PKP2 (plakophilin 2): arrhythmogenic right ventricular dysplasia 9 (OMIM:609040, 8/39); Brugada syndrome (ORPHA:130, frequent)
- POPDC1 (popeye domain cAMP effector 1): autosomal recessive limb-girdle muscular dystrophy type 2X (OMIM:616812, 3/3)
- PRKAG2 (protein kinase AMP-activated non-catalytic subunit gamma 2): hypertrophic cardiomyopathy 6 (OMIM:600858, 1/8); Wolff-Parkinson-White syndrome (OMIM:194200, 14/26)
- PSEN1 (presenilin 1): dilated cardiomyopathy 1U (OMIM:613694, 1/3)
- PSEN2 (presenilin 2): dilated cardiomyopathy 1V (OMIM:613697, 1/18)
- RANGRF (RAN guanine nucleotide release factor): Brugada syndrome (ORPHA:130, frequent)
- RET (ret proto-oncogene): Sporadic pheochromocytoma/secreting paraganglioma (ORPHA:276621, frequent); Hereditary pheochromocytoma-paraganglioma (ORPHA:29072, frequent)
- RNF125 (ring finger protein 125): Tenorio syndrome (OMIM:616260, 1/6)
- RYR2 (ryanodine receptor 2): catecholaminergic polymorphic ventricular tachycardia 1 (OMIM:604772, 8/9)
- SCN10A (sodium voltage-gated channel alpha subunit 10): Brugada syndrome (ORPHA:130, frequent)
- SCN1B (sodium voltage-gated channel beta subunit 1): Hereditary atrial fibrillation (ORPHA:334, frequent); Hereditary progressive cardiac conduction defect (ORPHA:871, frequent); Brugada syndrome (ORPHA:130, frequent)
- SCN2B (sodium voltage-gated channel beta subunit 2): Hereditary atrial fibrillation (ORPHA:334, frequent); Brugada syndrome (ORPHA:130, frequent)
- SCN3B (sodium voltage-gated channel beta subunit 3): Hereditary atrial fibrillation (ORPHA:334, frequent); Brugada syndrome (ORPHA:130, frequent)
- SCN4B (sodium voltage-gated channel beta subunit 4): Hereditary atrial fibrillation (ORPHA:334, frequent)
- SCN5A (sodium voltage-gated channel alpha subunit 5): Hereditary atrial fibrillation (ORPHA:334, frequent); Isolated atrial standstill (ORPHA:1344, occasional); dilated cardiomyopathy 1E (OMIM:601154); 6 more
- SCNN1A (sodium channel epithelial 1 subunit alpha): Brugada syndrome (ORPHA:130, frequent)
- SDHA (succinate dehydrogenase complex flavoprotein subunit A): Hereditary pheochromocytoma-paraganglioma (ORPHA:29072, frequent)
- SDHAF2 (succinate dehydrogenase complex assembly factor 2): Hereditary pheochromocytoma-paraganglioma (ORPHA:29072, frequent)
- SDHB (succinate dehydrogenase complex iron sulfur subunit B): Sporadic pheochromocytoma/secreting paraganglioma (ORPHA:276621, frequent); Hereditary pheochromocytoma-paraganglioma (ORPHA:29072, frequent)
- SDHC (succinate dehydrogenase complex subunit C): Hereditary pheochromocytoma-paraganglioma (ORPHA:29072, frequent)
- SDHD (succinate dehydrogenase complex subunit D): Sporadic pheochromocytoma/secreting paraganglioma (ORPHA:276621, frequent); Hereditary pheochromocytoma-paraganglioma (ORPHA:29072, frequent)
- SEMA3A (semaphorin 3A): Brugada syndrome (ORPHA:130, frequent)
- SLC12A3 (solute carrier family 12 member 3): Gitelman syndrome (ORPHA:358, very rare)
- SLC25A11 (solute carrier family 25 member 11): Hereditary pheochromocytoma-paraganglioma (ORPHA:29072, frequent)
- SLC4A3 (solute carrier family 4 member 3): Congenital short QT syndrome (ORPHA:51083, occasional); short QT syndrome 7 (OMIM:620231)
- SLC6A5 (solute carrier family 6 member 5): hyperekplexia 3 (OMIM:614618, 1/6)
- SLMAP (sarcolemma associated protein): Brugada syndrome (ORPHA:130, frequent)
- SMARCB1 (SWI/SNF related BAF chromatin remodeling complex subunit B1): Meningioma (ORPHA:2495, very rare)
- SMARCE1 (SWI/SNF related BAF chromatin remodeling complex subunit E1): Meningioma (ORPHA:2495, very rare)
- SMO (smoothened, frizzled class receptor): Meningioma (ORPHA:2495, very rare)
- SNTA1 (syntrophin alpha 1): long QT syndrome 12 (OMIM:612955, 1/1)
- SRSF2 (serine and arginine rich splicing factor 2): Systemic mastocytosis with associated hematologic neoplasm (ORPHA:98849, occasional)
- SUFU (SUFU negative regulator of hedgehog signaling): Meningioma (ORPHA:2495, very rare)
- TBX20 (T-box transcription factor 20): Atrial septal defect, ostium secundum type (ORPHA:99103, very rare)
- TECRL (trans-2,3-enoyl-CoA reductase like): catecholaminergic polymorphic ventricular tachycardia 3 (OMIM:614021, 2/4)
- TERT (telomerase reverse transcriptase): Meningioma (ORPHA:2495, very rare)
- TET2 (tet methylcytosine dioxygenase 2): Systemic mastocytosis with associated hematologic neoplasm (ORPHA:98849, occasional)
- THPO (thrombopoietin): Familial thrombocytosis (ORPHA:71493, occasional)
- TLL1 (tolloid like 1): Atrial septal defect, ostium primum type (ORPHA:99106, occasional); Atrial septal defect, ostium secundum type (ORPHA:99103, very rare)
- TMEM127 (transmembrane protein 127): Hereditary pheochromocytoma-paraganglioma (ORPHA:29072, frequent)
- TNFSF4 (TNF superfamily member 4): Narcolepsy type 1 (ORPHA:2073, occasional)
- TNNC1 (troponin C1, slow skeletal and cardiac type): hypertrophic cardiomyopathy 13 (OMIM:613243, 1/4)
- TNNI3 (troponin I3, cardiac type): Familial isolated restrictive cardiomyopathy (ORPHA:75249, very rare)
- TNNT2 (troponin T2, cardiac type): Familial isolated restrictive cardiomyopathy (ORPHA:75249, very rare)
- TRAF7 (TNF receptor associated factor 7): Meningioma (ORPHA:2495, very rare)
- TRDN (triadin): catecholaminergic polymorphic ventricular tachycardia 1 (OMIM:604772, 8/9); catecholaminergic polymorphic ventricular tachycardia 5 (OMIM:615441, 1/3)
- TRIM63 (tripartite motif containing 63): hypertrophic cardiomyopathy 31 (OMIM:621270, 2/20)
- TRPM4 (transient receptor potential cation channel subfamily M member 4): progressive familial heart block type IB (OMIM:604559); Hereditary progressive cardiac conduction defect (ORPHA:871, frequent); Brugada syndrome (ORPHA:130, frequent)
- TTN (titin): Hereditary atrial fibrillation (ORPHA:334, frequent)
- UCP2 (uncoupling protein 2): Hyperinsulinism due to UCP2 deficiency (ORPHA:276556, occasional)
- VHL (von Hippel-Lindau tumor suppressor): Sporadic pheochromocytoma/secreting paraganglioma (ORPHA:276621, frequent); Hereditary pheochromocytoma-paraganglioma (ORPHA:29072, frequent)
- ZNF365 (zinc finger protein 365): Narcolepsy type 1 (ORPHA:2073, occasional)

Genes in whose patients this phenotype was looked for and not seen (1):
- KCNJ2 : atrial fibrillation, familial, 9 (OMIM:613980, 0/7)

Further genes annotated to more specific terms (2):
COQ2 MGAT2

Phenotype: Syncope
A transient loss of consciousness (i.e., characterized by a rapid onset, a short duration, and a spontaneous and complete recovery) due to cerebral hypoperfusion.
Identifier: HP:0001279
Synonyms: Fainting spell
Parent terms: is a Loss of consciousness; is a Abnormal cardiovascular system physiology
Child terms with annotated genes: Orthostatic syncope (2); Reflex asystolic syncope (1)
